Organism: Homo sapiens
Source: MSigDB 2026.2.Hs, Human Phenotype Ontology

Members (169):
PEX19, USH1C, GUCY2D, SAG, KIF3B, RAX2, IMPG1, IFT43, IDH3G, PDE6A, AIPL1, CA4, UBAP1L, CFAP20, OPA1, LZTR1, USH2A, RPE65, SCAPER, PEX14, PEX26, ALMS1, TTC8, AHR, CLRN1,
ADGRV1, DHDDS, RNU6-9, MERTK, FSCN2, MAK, FSD1L, SDHA, PEX7, EFEMP1, TMEM216, TIMM8A, RLBP1, FDXR, RGR, AMACR, ROM1, SLC6A6, PRPF3, PEX5, PRPH2, CDH23, RNU6-8, REEP6, ESPN,
HKDC1, PRPF6, IFT88, TULP1, RNU4ATAC, HK1, PROM1, PCDH15, KCNJ13, MIEF1, BBS1, SAXO6, IMPG2, AHI1, USH1G, LCA5, CHM, ARL6, RP9, TMEM126A, AIRE, YARS1, CDHR1, KIAA1549, ABCA4,
SH3TC2, EYS, PDZD7, PEX1, LRAT, PEX16, RP2, SEMA4A, ARL3, RP1, CABP4, RP1L1, NRL, ZNF408, PRPF8, GNAT1, TUB, RDH5, POU3F4, OTX2, IFT140, CERKL, MT-ATP6, CCDC28B, PEX10,
RNU6-2, DLAT, RPGR, IDH3B, ARHGEF18, CC2D2A, POMGNT1, NEK2, TBC1D32, IFT172, PEX13, CACNA2D4, PEX6, PRPF4, RDH12, GUCA1B, POC1B, PDE6G, CNGA1, TOPORS, MYO7A, RPGRIP1, KIZ, RRM2B, AGBL5,
BEST1, PDE6B, ARSG, CFAP418, CYP1B1, MYOC, SNRNP200, ZNF513, SPATA7, PRPF31, OFD1, SH3BP2, DHX38, SLC7A14, OAT, IMPDH1, CYP4V2, KLHL7, PEX11B, NR2E3, PCARE, PEX3, RBP3, RNU6-1, HGSNAT,
PEX12, IDH3A, CRB1, COQ8B, BBS2, RHO, DNM1L, RDH11, PRCD, WHRN, ARL2BP, RNU4-2, CWC27, SOST, CNGB1, FAM161A, PEX2, CRX, ELOVL1

Gene list: HP_CONSTRICTION_OF_PERIPHERAL_VISUAL_FIELD
Constriction of peripheral visual field. An absolute or relative decrease in retinal sensitivity extending from edge (periphery) of the visual field in a concentric pattern. The visual field is the area that is perceived simultaneously by a fixating eye. [https://orcid.org/0000-0003-0986-4123]
Exact source: HP:0001133
